PONATINIB
Homo sapiens, Enrichr library DGIdb Drug Targets 2024

Set type: protein targets of a drug or compound
Resource: https://dgidb.org/

Genes (18):
FGFR3, ABL1, KIT, YES1, ABL2, BCR, BRAF, FLT3, EML4, KDR, RET, FGFR1, PDGFRB, PDGFRA, SRC, FGFR4, KRAS, FGFR2
